# RNA polymerase I transcription regulator complex

Organism: Schizosaccharomyces pombe
Source: Gene Ontology annotations
Aspect: cellular component
Evidence codes: IDA direct assay; IEA electronic annotation

A transcription factor complex that acts at a regulatory region of a gene transcribed by RNA polymerase I.

Genes annotated directly (3):
- rrn11 (RNA polymerase I transcription factor subunit Rrn11): part of, IDA PMID:12095692
- rrn7 (RNA polymerase I general transcription initiation factor subunit Rrn7): part of, IDA PMID:12095692; IEA
- tbp1 (TATA-binding protein): part of, IDA PMID:9092673

Further genes annotated to more specific terms (5):
- acr1 (RNA polymerase I upstream activation factor complex subunit Acr1)
- rrn10 (RNA polymerase I upstream activation factor complex subunit Rrn10)
- rrn5 (RNA polymerase I upstream activation factor complex subunit Rrn5)
- rrn6 (RNA polymerase I transcription factor subunit Rrn6)
- spp27 (RNA polymerase I upstream activation factor complex subunit Spp27)

Identifier: GO:0000120
Parent terms: is a transcription regulator complex; is a nuclear protein-containing complex; part of nucleolus
Child terms with annotated genes: RNA polymerase I upstream activating factor complex (4); RNA polymerase I core factor complex (3)
